photoreceptor cell maintenance
Caenorhabditis elegans, Gene Ontology annotations

Any process preventing the degeneration of the photoreceptor, a specialized cell type that is sensitive to light.

Identifier: GO:0045494
Parent terms: is a multicellular organismal process; part of retina homeostasis
Aspect: biological process
Evidence codes: IBA biological aspect of ancestor; IEA electronic annotation

Genes annotated directly (1):
- unc-132 (NadR/Ttd14 AAA domain-containing protein): involved in, IBA

Genes annotated directly: involved in, IEA (4):
- trx-5 (Thioredoxin domain-containing protein)
- C35B1.5 (Thioredoxin domain-containing protein)
- F29B9.5 (Thioredoxin domain-containing protein)
- T20D4.7 (Thioredoxin domain-containing protein)
